Organism: Homo sapiens
Source: Enrichr library Virus-Host PPI P-HIPSTer 2020
Set type: human proteins that interact, or are predicted to interact, with a virus or viral protein
Resource: http://phipster.org/

Genes (18):
YWHAB, YWHAQ, SRC, YWHAH, YWHAE, PSMC4, TAP2, VCP, TK1, STAT1, YWHAG, STAT3, ESR1, GRB2, MCM7, YWHAZ, ATM, PSMC3

Gene list: Norovirus Hu/GII.6/CHDC4073/1984/USA NTPase (gene: POL)
